Set: CTCF_H54_hg19_1 (part 1 of 3)
Species: Homo sapiens
Database: Harmonizome dataset ENCODE Transcription Factor Binding Site Profiles
Set type: transcription factor binding site profile
Association: gene-transcription factor binding site profile associations by binding of transcription factor near transcription start site of gene in cell line
Measurement: transcription factor DNA-binding by ChIP-seq

Genes (6890):
A2ML1, AAA1, AAAS, AADAT, AAMDC, AANAT, AARD, AARS2, AARSD1, AASDHPPT, AATF, ABCA1, ABCA15P, ABCA17P, ABCA2, ABCA3, ABCB10, ABCB7, ABCB8, ABCC10, ABCC4, ABCC5, ABCD1, ABCD2, ABCD4,
ABCE1, ABHD1, ABHD10, ABHD13, ABHD14A, ABHD14A-ACY1, ABHD14B, ABHD15, ABHD17C, ABHD18, ABHD3, ABHD4, ABHD5, ABHD6, ABHD8, ABI1, ABITRAM, ABLIM3, ABR, ABT1, ABTB2, ABTB3, ACAD10, ACAD11, ACADVL,
ACAP3, ACAT1, ACBD4, ACBD5, ACBD6, ACCS, ACER2, ACER3, ACHE, ACIN1, ACKR1, ACKR3, ACO1, ACOT1, ACOT11, ACOT12, ACOT13, ACOT7, ACOX1, ACP1, ACP2, ACSF2, ACSL3, ACSM1, ACSS2,
ACTA2, ACTB, ACTC1, ACTL10, ACTL6A, ACTL8, ACTL9, ACTN1, ACTR1A, ACTR1B, ACTR3, ACVR1, ACVR1C, ACVR2A, ACY1, ACYP2, ADAM12, ADAM15, ADAM17, ADAM22, ADAM23, ADAM32, ADAMTS1, ADAMTS12, ADAMTS14,
ADAMTS16, ADAMTS17, ADAMTS2, ADAMTS3, ADAMTS7, ADAMTS8, ADAMTS9, ADAMTS9-AS2, ADAMTSL2, ADAMTSL5, ADAP1, ADAP2, ADCK1, ADCK5, ADCY1, ADCY4, ADCYAP1R1, ADD2, ADGRA3, ADGRB2, ADGRB3, ADGRG3, ADGRG6, ADGRL2, ADIRF,
ADISSP, ADK, ADM, ADNP, ADORA1, ADORA2B, ADPGK, ADPRM, ADPRS, ADRA1B, ADRA1D, ADRA2A, ADRA2B, ADRA2C, ADRB3, ADRM1, ADSL, ADSS1, ADSS2, AFAP1L2, AFDN, AFDN-DT, AFF1, AFMID, AFP,
AFTPH, AGAP2, AGAP3, AGBL1, AGBL3, AGFG1, AGO1, AGO2, AGRN, AHCY, AHCYL1, AHI1, AHI1-DT, AHSA1, AHSG, AIG1, AIMP2, AIPL1, AIRE, AIRIM, AJAP1, AJM1, AJUBA, AK3, AK9,
AKAP1, AKAP5, AKAP8L, AKIP1, AKIRIN2, AKR1B1, AKR1B15, AKR1C2, AKR7A2P1, AKT1, ALAD, ALCAM, ALDH1A2, ALDH1B1, ALDH3A2, ALDH3B1, ALDH5A1, ALDH6A1, ALDH7A1, ALDH9A1, ALG10, ALG10B, ALG13, ALG1L1P, ALG3,
ALG5, ALG8, ALG9, ALK, ALKBH1, ALKBH2, ALKBH4, ALKBH5, ALKBH8, ALMS1, ALOX12P2, ALOXE3, ALPL, ALS2CL, ALX4, AMDHD1, AMDHD2, AMER1, AMFR, AMIGO2, AMIGO3, AMMECR1L, AMOTL1, AMPH, AMZ1,
ANAPC10, ANAPC2, ANAPC5, ANGEL1, ANGPT1, ANGPTL4, ANGPTL5, ANK2, ANK3, ANKAR, ANKEF1, ANKFY1, ANKH, ANKIB1, ANKLE1, ANKLE2, ANKMY1, ANKRD10, ANKRD11, ANKRD13B, ANKRD13D, ANKRD17, ANKRD18A, ANKRD18B, ANKRD18DP,
ANKRD19P, ANKRD2, ANKRD20A11P, ANKRD20A2P, ANKRD20A3P, ANKRD20A4P, ANKRD20A5P, ANKRD28, ANKRD36, ANKRD36B, ANKRD39, ANKRD44, ANKRD45, ANKRD46, ANKRD50, ANKRD52, ANKRD53, ANKRD6, ANKRD63, ANKS6, ANO1, ANO3, ANO6, ANO9, ANOS1,
ANP32B, ANP32E, ANTKMT, ANTXR1, ANTXR2, ANXA11, ANXA2P2, ANXA2R, ANXA4, ANXA5, ANXA6, ANXA7, AOC2, AOX1, AP1AR, AP1B1P1, AP1G2, AP1S2, AP1S3, AP2A2, AP3B1, AP3M1, AP3M2, AP3S1, AP4B1,
AP4E1, AP5S1, APAF1, APBA1, APBA2, APBA3, APBB1, APBB2, API5, APLF, APLN, APLP2, APOA1, APOA5, APOB, APOBEC1, APOBEC3B, APOBEC3C, APOE, APOL1, APOL2, APOL4, APOO, APP, APPL2,
APRT, AQP11, AQP3, AQP6, AQP7, AQP7P1, AQR, AR, ARAF, ARAP1, ARAP2, ARB2A, ARCN1, ARF4, ARF5, ARF6, ARFGAP2, ARFIP1, ARFRP1, ARG2, ARHGAP10, ARHGAP12, ARHGAP19, ARHGAP19-SLIT1, ARHGAP20,
ARHGAP22, ARHGAP24, ARHGAP26, ARHGAP27, ARHGAP29, ARHGAP4, ARHGAP40, ARHGAP42, ARHGDIA, ARHGEF12, ARHGEF16, ARHGEF17, ARHGEF3, ARHGEF39, ARHGEF40, ARID2, ARID4B, ARID5B, ARIH1, ARIH2, ARIH2OS, ARK2N, ARL15, ARL2, ARL2-SNX15,
ARL2BP, ARL3, ARL4A, ARL4C, ARL5C, ARL6, ARL6IP1, ARL6IP6, ARL8B, ARMC12, ARMC5, ARMCX5, ARMCX5-GPRASP2, ARMCX6, ARMH3, ARPC3, ARPC5, ARPC5L, ARPP19, ARRB2, ARRDC1-AS1, ARRDC3, ARSA, ARSB, ARSG,
ARSI, ARSJ, ARSK, ART4, ARTN, ARV1, ASAP2, ASAP3, ASB6, ASB8, ASB9P1, ASF1A, ASF1B, ASGR1, ASIC1, ASNSD1, ASPHD1, ASTL, ASTN2, ATAD1, ATAD2B, ATCAY, ATE1, ATF1, ATF4,
ATF7IP, ATG101, ATG12, ATG13, ATG16L1, ATG16L2, ATG2A, ATG3, ATL1, ATL2, ATL3, ATM, ATMIN, ATN1, ATOH7, ATOSA, ATOSB, ATP10D, ATP11C, ATP13A1, ATP1B3, ATP2A3, ATP2B4, ATP2C2, ATP5F1D,
ATP5F1E, ATP5MC2, ATP5MC3, ATP5ME, ATP5MG, ATP5MJ, ATP5MK, ATP6AP1, ATP6V0A1, ATP6V0CP3, ATP6V0D1, ATP6V0E1, ATP6V0E2, ATP6V1A, ATP6V1D, ATP6V1F, ATP6V1G2, ATP7A, ATP8B2, ATP8B3, ATP9A, ATRNL1, ATXN1, ATXN2, ATXN3,
ATXN7L1, ATXN7L3, ATXN7L3B, AURKAIP1, AVIL, AVPR1A, AVPR1B, AXDND1, AXIN1, AZGP1P1, AZI2, AZIN1, B2M, B3GALNT1, B3GALNT2, B3GALT4, B3GALT6, B3GAT2, B3GLCT, B3GNT2, B3GNT5, B3GNT7, B4GALNT1, B4GALT3, B4GALT4,
B4GALT6, B4GALT7, BACC1, BACE1, BACE2, BACH2, BAD, BAG2, BAG3, BAIAP2L1, BAK1, BAMBI, BANF1, BANK1, BANP, BARX2, BASP1, BASP1-AS1, BATF2, BATF3, BAX, BAZ2A, BBIP1, BBOX1, BBS10,
BBS12, BBS5, BCAM, BCAP29, BCAP31, BCAR3, BCAS4, BCAT1, BCL11A, BCL11B, BCL2, BCL2L1, BCL2L11, BCL6B, BCL7C, BCO2, BCR, BCRP2, BCS1L, BDH2, BDKRB1, BDNF, BDNF-AS, BDP1, BECN1,
BEND3, BEND4, BEND6, BEST4, BEX3, BEX5, BGN, BHLHE40, BHLHE41, BHMT, BICC1, BICD1, BICD2, BICDL1, BICDL2, BICDL3P, BIK, BIRC2, BIRC3, BIVM, BLID, BLM, BLOC1S3, BLOC1S5, BLOC1S5-TXNDC5,
BLTP2, BLTP3A, BLVRB, BMF, BMP1, BMP2, BMP4, BMPER, BMPR2, BMS1P1, BNC2, BNIP1, BNIP2, BNIP3L, BOD1, BOD1L1, BOLA2, BOLA2B, BOLA3, BOLA3-DT, BOLL, BORCS5, BPGM, BPI, BPIFA2,
BPTF, BRAF, BRAP, BRAT1, BRCA1, BRD3OS, BRD4, BRD7, BRD8, BRF2, BRI3BP, BRINP3, BRIX1, BRPF3, BRSK2, BRWD1, BRWD1-AS1, BRWD3, BTBD1, BTBD10, BTBD17, BTBD18, BTC, BTD, BTF3,
BTG1, BTG2, BTG4, BTN2A3P, BYSL, BZW1, C10orf90, C11orf24, C11orf71, C11orf86, C11orf87, C12orf42, C12orf56, C12orf57, C12orf71, C14orf119, C14orf132, C15orf40, C15orf61, C16orf86, C16orf95, C17orf75, C18orf54, C19orf12, C1GALT1,
C1GALT1C1, C1orf115, C1orf141, C1orf220, C1orf35, C1orf50, C1orf52, C1orf56, C1orf94, C1QBP, C1QC, C1QL4, C1QTNF12, C1QTNF8, C1R, C1RL, C1RL-AS1, C1S, C20orf203, C20orf96, C21orf58, C2CD3, C2CD4A, C2CD4B, C2CD5,
C2orf42, C2orf66, C2orf72, C3orf18, C3orf36, C3orf49, C3orf80, C4orf36, C4orf46, C5AR1, C5orf22, C6orf89, C7orf25, C7orf57, C8G, C9orf163, C9orf40, C9orf50, CA1, CA11, CA13, CA14, CA2, CAAP1, CAB39,
CAB39L, CABCOCO1, CABLES2, CABP1, CACHD1, CACNA1C, CACNA1H, CACNA1S, CACNA2D1, CACNB2, CACNB3, CACNG3, CACNG7, CACYBP, CAD, CADM1, CADM2, CADPS, CADPS2, CAGE1, CALB2, CALCB, CALCRL, CALHM5, CALM2,
CAMK1D, CAMK2B, CAMK2D, CAMK4, CAMKK2, CAMLG, CAMSAP3, CAMTA2, CAND1, CAPN1, CAPN5, CAPN7, CAPRIN2, CAPZA2, CARINH, CARM1, CARMIL1, CARMIL2, CARMIL3, CARNMT1, CASC2, CASD1, CASK, CASKIN1, CASKIN2,
CASP10, CASP2, CASP3, CASP6, CASP7, CASP8, CASP9, CASTOR1, CASTOR2, CASTOR3P, CATIP, CATSPER4, CATSPERD, CATSPERG, CATSPERZ, CAV1, CAV2, CBARP, CBFB, CBL, CBLL1, CBLN2, CBR4, CBS, CBX2,
CBX4, CBX6, CC2D2B, CCBE1, CCDC107, CCDC110, CCDC117, CCDC124, CCDC127, CCDC13, CCDC137, CCDC142, CCDC144A, CCDC144BP, CCDC144CP, CCDC144NL, CCDC146, CCDC148, CCDC149, CCDC150, CCDC159, CCDC171, CCDC175, CCDC178, CCDC180,
CCDC184, CCDC24, CCDC3, CCDC38, CCDC39, CCDC42, CCDC43, CCDC47, CCDC59, CCDC6, CCDC66, CCDC7, CCDC71L, CCDC73, CCDC77, CCDC80, CCDC83, CCDC85A, CCDC85B, CCDC87, CCDC88A, CCDC88C, CCDC90B, CCDC92, CCDC97,
CCDC9B, CCER1, CCL1, CCL16, CCL23, CCL27, CCL8, CCN1, CCN2, CCN3, CCNA2, CCNB2, CCND1, CCNDBP1, CCNE2, CCNF, CCNI2, CCNJL, CCNL1, CCNL2, CCNO, CCNT1, CCNT2, CCNYL1, CCP110,
CCPG1, CCR1, CCR10, CCR5, CCS, CCSAP, CCSER2, CCT2, CCT7, CCZ1, CCZ1B, CD14, CD160, CD164, CD1B, CD209, CD22, CD274, CD276, CD2AP, CD300LB, CD300LG, CD38, CD44, CD55,
CD58, CD6, CD63, CD80, CD83, CD8A, CDA, CDADC1, CDAN1, CDC14A, CDC14B, CDC20, CDC20B, CDC25B, CDC26, CDC27, CDC34, CDC37, CDC37L1, CDC40, CDC42BPA, CDC42BPG, CDC42EP1, CDC42EP2, CDC42EP4,
CDC42SE1, CDC42SE2, CDC50CP, CDC7, CDC73, CDCA4, CDCA8, CDH11, CDH13, CDH15, CDH2, CDH22, CDH23, CDH24, CDH4, CDHR2, CDIPT, CDK11A, CDK11B, CDK13, CDK14, CDK17, CDK20, CDK2AP1, CDK3,
CDK5RAP1, CDK5RAP3, CDK8, CDK9, CDKL1, CDKL4, CDKN1C, CDKN2C, CDKN2D, CDKN3, CDON, CDPF1, CDR2L, CDRT15P3, CDS2, CDX1, CDX2, CDYL2, CEACAM1, CEACAM3, CEACAM5, CEACAM6, CEACAM8, CEBPA, CEBPB,
CEBPD, CEBPE, CECR3, CELF1, CELF5, CELSR1, CELSR3, CEMIP, CEMIP2, CENPB, CENPL, CENPN, CENPO, CENPS, CENPS-CORT, CENPV, CEP104, CEP120, CEP126, CEP135, CEP152, CEP162, CEP192, CEP350, CEP43,
CEP57, CEP57L1, CEP70, CEP85, CEP95, CERCAM, CERKL, CERS1, CES3, CETN3, CETN4P, CFAP126, CFAP157, CFAP184, CFAP206, CFAP210, CFAP251, CFAP276, CFAP299, CFAP410, CFAP418, CFAP46, CFAP52, CFAP58, CFAP61,
CFAP68, CFAP77, CFAP97, CFD, CFL1P1, CFLAR-AS1, CFP, CFTR, CGB1, CGB2, CGNL1, CGRRF1, CH25H, CHAC2, CHAF1A, CHCHD10, CHCHD4, CHCHD5, CHCHD6, CHCT1, CHD1L, CHD2, CHD3, CHD9, CHDH,
CHEK1, CHEK2, CHGB, CHLSN, CHMP4C, CHMP6, CHN1, CHN2, CHP1, CHPF, CHPT1, CHRM1, CHRM4, CHRNA3, CHRNA5, CHRNA7, CHRND, CHRNE, CHST11, CHST13, CHST15, CHST2, CHST7, CHSY1, CHSY3,
CHUK, CIAO1, CIAO2A, CIAO3, CIART, CIB1, CIB2, CILK1, CILP, CIMAP3, CIMIP5, CIP2A, CIRBP, CIRBP-AS1, CIROZ, CISD3, CISH, CITED2, CITED4, CIZ1, CKB, CKLF, CKLF-CMTM1, CKS2, CLASP2,
CLCF1, CLCN2, CLCN3, CLCNKB, CLDN1, CLDN2, CLDN23, CLDN6, CLDN9, CLEC11A, CLEC12B, CLEC18A, CLEC18B, CLEC18C, CLEC1B, CLGN, CLIC4, CLIP1, CLIP4, CLN3, CLN6, CLOCK, CLPB, CLSTN2, CLTA,
CLTB, CLU, CLUHP3, CLUL1, CLYBL, CMAHP, CMIP, CMKLR1, CMPK1, CMPK2, CMSS1, CMTM3, CMTM4, CMTM8, CMTR2, CNEP1R1, CNIH1, CNKSR3, CNN3, CNNM2, CNNM3, CNNM4, CNOT10, CNOT11, CNOT4,
CNOT6L, CNOT7, CNPPD1, CNPY1, CNPY2, CNTFR, CNTN5, CNTNAP1, CNTNAP3B, CNTNAP4, CNTROB, COBLL1, COG1, COG2, COG3, COG8, COIL, COL11A1, COL12A1, COL13A1, COL14A1, COL16A1, COL19A1, COL1A1, COL1A2,
COL20A1, COL21A1, COL22A1, COL23A1, COL26A1, COL27A1, COL5A1, COL6A2, COL6A4P1, COL8A1, COL8A2, COL9A2, COLCA1, COLGALT1, COLGALT2, COMMD2, COMMD7, COMMD8, COMTD1, COPRS, COPS4, COPS5, COPS7B, COPS8, COPZ1,
COPZ2, COQ10A, COQ10B, COQ2, COQ5, COQ6, CORIN, CORO1C, CORO2A, CORO2B, COX11, COX14, COX15, COX18, COX20, COX6A1, COX7A2L, COX7B, COX8C, COXFA4L2, COXFA4L3, CPA1, CPE, CPEB1, CPEB2,
CPEB3, CPED1, CPLANE1, CPLANE2, CPN2, CPNE2, CPNE3, CPNE4, CPNE5, CPNE7, CPNE8, CPS1, CPS1-IT1, CPSF1, CPSF3, CPSF7, CPZ, CR2, CRABP2, CRACDL, CRACR2A, CRADD, CRBN, CRCP, CREB1,
CREB3, CREB3L1, CREB3L2, CREB3L4, CREB5, CREBBP, CREBZF, CREG2, CRELD1, CREM, CRH, CRIM1, CRIP1, CRIPT, CRK, CRKL, CRLF3, CRMA, CRNDE, CRPPA, CRTC3, CRY1, CRYBA2, CRYBB2P1, CRYBG1,
CRYM, CRYZ, CSDE1, CSF3, CSH1, CSH2, CSHL1, CSK, CSMD2, CSMD3, CSNK1A1, CSNK1G1, CSNK1G2, CSNK1G3, CSNK2A2, CSPP1, CSRNP1, CSRP2, CST9, CSTF2, CSTF3, CT45A1, CT45A3, CT45A5, CT45A6,
CT55, CT62, CTAG1A, CTAG1B, CTBP2, CTCF, CTCFL, CTDNEP1, CTDSPL2, CTHRC1, CTNNA2, CTNNA3, CTNNAL1, CTNNB1, CTPS1, CTR9, CTSA, CTSL, CTSO, CTTNBP2, CTTNBP2NL, CTXN1, CUL4A, CUL5, CUTA,
CUTC, CUX1, CUX2, CWC27, CX3CR1, CXADR, CXCL12, CXCL2, CXCL3, CXCL5, CXCR3, CXCR4, CXorf38, CXorf58, CXorf66, CXXC1, CXXC5, CYB561, CYB561D1, CYB5D1, CYB5R1, CYB5R4, CYBRD1, CYC1, CYFIP2,
CYP1B1, CYP20A1, CYP26A1, CYP26C1, CYP27B1, CYP3A7, CYP46A1, CYP4V2, CYP51A1, CYREN, CYRIB, CYS1, CYTH3, D2HGDH, DAAM1, DAAM2, DAB1, DAB2, DACT1, DACT3, DAD1, DAGLA, DALRD3, DAPK1, DAPK2,
DAPK3, DARS2, DAZAP1, DAZL, DBF4, DBIL5P, DBNDD1, DCAF15, DCAF17, DCAF5, DCC, DCDC1, DCLK3, DCLRE1A, DCLRE1B, DCLRE1C, DCTD, DCTN1, DCTN2, DCTN6, DCTPP1, DCUN1D2, DCUN1D4, DCXR, DDAH1,
DDAH2, DDB2, DDHD1, DDHD2, DDIAS, DDIT3, DDIT4, DDOST, DDR2, DDTL, DDX1, DDX10, DDX18, DDX20, DDX21, DDX23, DDX27, DDX3X, DDX42, DDX46, DDX47, DDX5, DDX55, DDX6, DDX60,
DEAF1, DECR1, DECR2, DEDD, DEF6, DEF8, DEFA10P, DEFB1, DEFB121, DEFB123, DEFB132, DEGS1, DEK, DENND1B, DENND1C, DENND2B, DENND2C, DENND4B, DENND5A, DENND5B, DENND6B, DENR, DEPDC1B, DEPTOR, DESI2,
DET1, DFFB, DGAT1, DGAT2, DGCR6, DGKA, DGKD, DGKE, DGKH, DHFR, DHRS13, DHRS4, DHRS4-AS1, DHRS4L1, DHRS7, DHRSX, DHX29, DHX34, DHX35, DHX36, DHX8, DHX9, DIAPH1, DIP2B, DIPK1A,
DIPK2A, DIRAS2, DIRAS3, DIRC3, DIS3, DISP2, DISP3, DKC1, DKK1, DKK2, DKKL1, DLEC1, DLEU1, DLG4, DLG5, DLK2, DLL1, DLL3, DLL4, DLX2, DLX3, DLX5, DMAC2, DMAC2L, DMC1,
DMPK, DMRTA1, DMTN, DMXL2, DNAAF1, DNAAF19, DNAAF2, DNAAF3, DNAAF9, DNAH11, DNAH7, DNAI4, DNAJB1, DNAJB2, DNAJB8-AS1, DNAJB9, DNAJC11, DNAJC16, DNAJC22, DNAJC24, DNAJC6, DNAJC9, DNAJC9-AS1, DNASE1, DNER,
DNLZ, DNM1, DNM2, DNMBP, DNMT3A, DNMT3B, DNPEP, DNPH1, DOC2GP, DOCK10, DOCK3, DOCK5, DOCK6, DOCK9, DOK2, DOP1A, DPAGT1, DPF3, DPH1, DPH7, DPP3, DPP4, DPP8, DPP9, DPY19L1,
DPY19L2P2, DPY19L2P3, DPY19L2P4, DPY30, DPYD, DPYSL3, DPYSL5, DRAM1, DRC1, DRC12, DRC2, DRC3, DRC8, DRD1, DRD3, DROSHA, DSE, DSEL, DSN1, DSTN, DSTYK, DTD1, DTL, DTWD1, DTWD2,
DTX2, DTX4, DUSP1, DUSP10, DUSP11, DUSP12, DUSP13B, DUSP14, DUSP16, DUSP18, DUSP22, DUSP23, DUSP4, DUSP5, DUSP7, DUSP9, DUT, DVL1, DYNC1I1, DYNC1LI2, DYNC2H1, DYNLL1, DYNLL2, DYNLT2, DYNLT5,
DYRK2, DYRK3, DZIP1L, DZIP3, E2F1, E2F2, E2F3, E2F5, E4F1, EARS2, EBF1, EBF2, ECD, ECE2, ECHDC2, ECI1, ECSIT, EDAR, EDEM2, EDIL3, EDN1, EDN2, EEA1, EEF1A2, EEF1AKMT2,
EEF2, EEF2K, EEIG2, EFCAB11, EFCAB12, EFEMP1, EFEMP2, EFHD1, EFL1, EFNA2, EFNB1, EFNB2, EFR3B, EGFEM1P, EGFLAM, EGLN2, EGR1, EGR2, EGR3, EGR4, EHBP1L1, EHD1, EHD2, EHD3, EHD4,
EHMT1, EI24, EID1, EID2, EID2B, EIF1, EIF1AD, EIF1B, EIF2A, EIF2B4, EIF2B5, EIF2D, EIF2S1, EIF2S3, EIF3C, EIF3F, EIF3G, EIF3J, EIF4E, EIF4E2, EIF4EBP1, EIF4EBP3, EIF4ENIF1, EIF5B, ELAPOR1,
ELAPOR2, ELAVL3, ELF3, ELF4, ELF5, ELFN1, ELK4, ELL, ELL2, ELL3, ELMO1, ELMO3, ELMOD1, ELMOD2, ELN, ELOA2, ELOA3P, ELOF1, ELOVL1, ELOVL2, ELOVL4, ELOVL7, ELP1, ELP3, ELP5,
ELP6, EME2, EMID1, EML1, EML3, EML4, EML5, EML6, EMP2, EN1, ENC1, ENDOG, ENDOV, ENG, ENKD1, ENO1, ENO1-AS1, ENOPH1, ENOSF1, ENOX1, ENPP1, ENTPD4, ENTPD6, ENTREP1, ENTREP2,
EOGT, EOLA2, EOMES, EP300, EP400, EPAS1, EPB41L4A, EPB41L4A-AS1, EPB41L4B, EPB42, EPC1, EPC2, EPCIP-AS1, EPDR1, EPGN, EPHA10, EPHA2, EPHA4, EPHA5, EPHA6, EPHB1, EPHB2, EPHB3, EPHB4, EPHB6,
EPHX1, EPHX4, EPM2AIP1, EPN1, EPN2, EPO, EPOP, EPOR, EPPIN, EPPIN-WFDC6, EPRS1, EPS8, EPS8L2, EPX, ERAP1, ERBB2, ERBB3, ERBB4, ERBIN, ERC1, ERC2, ERCC4, ERCC5, ERCC6L2, ERCC6L2-AS1,
ERI1, ERI2, ERLIN1, ERLIN2, ERMAP, ERMARD, ERMN, ERMP1, ERO1B, ERP27, ERP29, ESAM, ESCO1, ESD, ESM1, ESPL1, ESPN, ESR1, ESR2, ESRP1, ESRP2, ESRRA, ESS2, ESYT1, ESYT2,
ETFDH, ETS2, ETV1, ETV6, EVA1C, EVC, EVC2, EVI5L, EXD1, EXD3, EXO1, EXOC2, EXOG, EXOSC1, EXOSC3, EXOSC6, EXOSC8, EXT2, EXTL3, EYA1, EYA3, EZH1, F10, F2R, F2RL1,
F2RL3, F3, F5, FA2H, FAABTP, FAAP100, FADS1, FADS2, FADS6, FAF1, FAF2, FAHD2A, FAHD2B, FAIM, FAM106A, FAM106C, FAM111A, FAM111B, FAM117B, FAM124A, FAM131C, FAM133B, FAM149A, FAM149B1, FAM151B,
FAM156A, FAM161A, FAM161B, FAM162A, FAM167A, FAM167B, FAM168A, FAM169A, FAM171A1, FAM171A2, FAM171B, FAM174C, FAM177B, FAM181B, FAM184A, FAM185A, FAM193B, FAM194C, FAM199X, FAM201A, FAM204A, FAM215A, FAM216A, FAM217B, FAM220A,
FAM221A, FAM222A, FAM223A, FAM223B, FAM225A, FAM225B, FAM226A, FAM226B, FAM227B, FAM229B, FAM234A, FAM234B, FAM241A, FAM241B, FAM32A, FAM3C, FAM43A, FAM47E-STBD1, FAM50B, FAM53B, FAM66A, FAM66B, FAM66C, FAM66D, FAM66E,
FAM76A, FAM76B, FAM78B, FAM89B, FAM8A1, FAN1, FANCA, FANCC, FANCF, FANCI, FANCM, FAR1, FARP1, FAS, FAS-AS1, FASN, FASTKD4, FAT1, FAT4, FAXC, FBF1, FBL, FBLN1, FBN1, FBXL19-AS1,
FBXL3, FBXL5, FBXL7, FBXL8, FBXL9P, FBXO11, FBXO16, FBXO17, FBXO21, FBXO31, FBXO32, FBXO33, FBXO34, FBXO38, FBXO4, FBXO42, FBXO43, FBXO48, FBXO6, FBXO7, FBXW5, FCGR1BP, FCGR1CP, FCHO2, FCHSD2,
FCN3, FDPS, FDX1, FDXACB1, FEM1A, FEM1B, FER, FERMT1, FERMT2, FERMT3, FES, FFAR1, FFAR3, FGD6, FGF1, FGF14, FGF14-IT1, FGF18, FGF19, FGF2, FGF7, FGF8, FGF9, FGFBP2, FGFBP3,
FGFR1, FGFR4, FHIP2A, FHOD1, FHOD3, FIBCD1, FIBP, FICD, FIG4, FIGLA, FIGN, FIMP1, FIS1, FITM2, FJX1, FKBP10, FKBP3, FKBP7, FKBP8, FLI1, FLJ25758, FLJ33534, FLJ36777, FLJ42351, FLJ42627,
FLJ45513, FLNA, FLNB, FLOT2, FLRT2, FLRT3, FLT3LG, FLT4, FLVCR2, FMC1, FMN2, FMNL2, FMNL3, FMO4, FMOD, FNBP1, FNBP1L, FNDC1, FNDC3A, FNDC3B, FNDC5, FNDC8, FNTB, FOS, FOSB,
FOSL2, FOXA1, FOXA2, FOXA3, FOXC1, FOXC2, FOXD1, FOXD2, FOXG1, FOXJ3, FOXK1, FOXL2, FOXL2NB, FOXN2, FOXO1, FOXP2, FOXS1, FRA10AC1, FRAS1, FREM2, FRG1, FRG1BP, FRK, FRMD3, FRMD4B,
FRMD5, FRMD6-AS1, FRMPD1, FRMPD4, FRS2, FRS3, FRY, FRYL, FSD1L, FST, FSTL4, FTCDNL1, FTSJ1, FTSJ3, FTX, FUBP1, FUCA1, FUCA2, FUNDC1, FUNDC2, FUT8, FXN, FXR1, FXR2, FXYD3,
FXYD5, FXYD7, FYB2, FYN, FYTTD1, FZD4, FZD5, FZD7, FZD8, G3BP1, GAA, GAB1, GAB2, GAB4, GABBR2, GABPB2, GABRA5, GABRB1, GAD1, GADD45B, GADD45G, GAK, GAL3ST4, GALK1, GALNS,
GALNT10, GALNT11, GALNT12, GALNT13, GALNT16, GALNT18, GALNT2, GALNT4, GALR2, GALT, GAMT, GAN, GAP43, GAPVD1, GAREM1, GAREM2, GARIN1A, GAS1, GAS2L1, GAS6, GASK1B, GATA3, GATA4, GATA6, GATAD1,
GATAD2B, GATB, GATM, GBA1, GBA1LP, GBE1, GBX1, GBX2, GCFC2, GCG, GCH1, GCHFR, GCLC, GCLM, GDAP1L1, GDAP2, GDE1, GDF1, GDF11, GDF15, GDF5, GDF6, GDF7, GDF9, GDNF,
GDPD1, GDPD2, GDPD3, GDPD5, GDPGP1, GEM, GEMIN4, GEMIN6, GEMIN8P4, GET4, GFER, GFI1, GFI1B, GFM1, GFM2, GFRA1, GFUS, GGA1, GGACT, GGH, GGNBP1, GGNBP2, GGPS1, GGT6, GGT7,
GGT8P, GGTA1P, GGTLC2, GH1, GH2, GHITM, GHR, GHRLOS, GIGYF1, GIMAP2, GIMAP5, GINM1, GINS4, GIPC3, GJA1, GJA10, GJC1, GJC3, GJD3, GK5, GKAP1, GLB1L3, GLCCI1, GLCE, GLI1,
GLI3, GLIPR1L1, GLIPR1L2, GLIPR2, GLIS2, GLIS3, GLMN, GLOD5, GLP2R, GLRA1, GLRA2, GLRB, GLRX2, GLTP, GLTPD2, GMIP, GMPPA, GMPR, GMPS, GNA12, GNA14, GNAI1, GNAS, GNAS-AS1, GNAT1,
GNB1L, GNG11, GNPDA1, GNPDA2, GNPTAB, GOLGA8A, GOLIM4, GOLM1, GOLM2, GOLT1A, GON7, GOPC, GORASP2, GOSR1, GOT2, GPAM, GPAT2, GPAT4, GPATCH2, GPATCH4, GPBP1, GPC6, GPCPD1, GPER1, GPHN,
GPKOW, GPN3, GPR108, GPR137C, GPR142, GPR150, GPR155, GPR156, GPR157, GPR158, GPR160, GPR17, GPR173, GPR176, GPR3, GPR35, GPR37, GPR37L1, GPR39, GPR55, GPR63, GPR88, GPRASP1, GPRASP2, GPRC5A,
GPRC5B, GPRIN1, GPSM2, GPX8, GRAMD1C, GRB2, GREB1, GREB1L, GRHL1, GRIA2, GRIA4, GRID2, GRIK2, GRIK4, GRIN2A, GRIN3A, GRIN3B, GRK2, GRK4, GRK5, GRM8, GRN, GRPR, GRWD1, GSAP,
GSDMB, GSE1, GSG1L, GSR, GSS, GSTA4, GSTP1, GSTT1, GSTZ1, GTF2E2, GTF2H2, GTF2H2B, GTF2H2C, GTF2H2C_2, GTF2I, GTF2IP1, GTF2IRD2, GTF2IRD2B, GTF3A, GTPBP10, GTPBP4, GTPBP8, GTSE1, GTSE1-DT, GUCY1A2,
GUCY1B1, GUCY2EP, GUF1, GUK1, GULP1, GUSBP1, GUSBP2, GUSBP4, GUSBP5, GXYLT2, GYG1, GYS1, H1-10, H1-10-AS1, H19, H2AC20, H2AC21, H2AC25, H2AC4, H2AC8, H2AX, H2AZ1, H2AZ2, H2BC18, H2BC21,
H2BC26, H2BC8, H2BC9, H2BP1, H3-3A, H3-3B, H3-5, H3C10, H3C11, H3C13, H3C2, H3C3, H3C7, H3P6, H4C13, H4C14, H4C15, H4C16, H4C2, H4C3, H4C4, H6PD, HACD1, HACD2, HACE1,
HACL1, HACL2, HADHA, HADHB, HAO2, HAPLN1, HAPLN2, HAPLN3, HAR1A, HARBI1, HAS2, HAS3, HAUS3, HAUS6, HAUS7, HAX1, HBEGF, HBP1, HBQ1, HCG11, HCG25, HCN1, HCN2, HCN3, HCRT
